# axon cargo transport

Organism: Homo sapiens
Source: Harmonizome dataset GO Biological Process Annotations 2015
Set type: biological process

The directed movement of organelles or molecules along microtubules in nerve cell axons. (Gene Ontology, GO_0008088)

Genes (39):
AP3B1, AP3B2, AP3D1, AP3M1, AP3M2, AP3S1, AP3S2, APBA1, APP, BLOC1S1, BLOC1S2, BLOC1S3, BLOC1S4, BLOC1S5, BLOC1S6, CNTNAP1, DTNBP1, HAP1, HIF1A, HTT, KIF1A, KIF1B, KIF3B, KIF4A, KLC1,
KLC2, KLC3, MAPT, MGARP, NDEL1, NEFL, NEFM, OPA1, PAFAH1B1, SNAPIN, SOD1, SPG7, UCHL1, UGT8

Link: http://amigo.geneontology.org/amigo/term/GO:0008088
